# umbilical cord specific

Organism: Homo sapiens
Source: miEAA, isomiRdb Tissue specific mature

microRNAs (29):
- hsa-miR-138-5p
- hsa-miR-379-3p
- hsa-miR-1271-5p
- hsa-miR-99b-3p
- hsa-miR-221-5p
- hsa-miR-100-5p
- hsa-miR-370-3p
- hsa-miR-411-5p
- hsa-miR-379-5p
- hsa-miR-125b-1-3p
- hsa-miR-382-3p
- hsa-miR-27a-5p
- hsa-miR-493-5p
- hsa-miR-410-3p
- hsa-miR-409-3p
- hsa-miR-323b-3p
- hsa-miR-31-5p
- hsa-miR-589-5p
- hsa-miR-758-3p
- hsa-miR-151a-3p
- hsa-miR-654-3p
- hsa-miR-152-5p
- hsa-miR-222-3p
- hsa-miR-409-5p
- hsa-miR-217-5p
- hsa-miR-216a-3p
- hsa-miR-889-3p
- hsa-miR-127-3p
- hsa-miR-126-3p
